GO term: detoxification of cadmium ion
Species: Nakaseomyces glabratus CBS 138
Database: Gene Ontology annotations
Description: Any process that reduces or removes the toxicity of cadmium ion. These may include transport of cadmium away from sensitive areas and to compartments or complexes whose purpose is sequestration of cadmium ion.
Identifier: GO:0071585
Parent terms: is a detoxification of inorganic compound; part of stress response to cadmium ion
Child terms with annotated genes: cellular detoxification of cadmium ion (2)
Aspect: biological process
Evidence codes: IMP mutant phenotype

Genes annotated directly (3):
- GSH1 (glutamate--cysteine ligase): acts upstream of or within, IMP PMID:23455613
- GSH2 (glutathione synthase): acts upstream of or within, IMP PMID:23455613
- PRO2 (glutamate-5-semialdehyde dehydrogenase): acts upstream of or within, IMP PMID:23455613

Further genes annotated to more specific terms (1):
- YCF1 (ATP-binding cassette glutathione S-conjugate transporter YCF1)
